# positive regulation of chromosome segregation

Organism: Drosophila melanogaster
Source: Gene Ontology annotations
Aspect: biological process
Evidence codes: NAS non-traceable author statement

Any process that activates or increases the frequency, rate or extent of chromosome segregation, the process in which genetic material, in the form of chromosomes, is organized and then physically separated and apportioned to two or more sets.

Genes annotated directly (7):
- barr (barren): involved in, NAS PMID:34669718
- Cap-D2 (CAP-D2 condensin subunit): involved in, NAS PMID:34669718
- Cap-D3 (Chromosome associated protein D3): involved in, NAS PMID:34669718
- Cap-G (Chromosome associated protein G): involved in, NAS PMID:34669718
- Cap-H2 (Chromosome associated protein H2): involved in, NAS PMID:34669718
- glu (gluon): involved in, NAS PMID:34669718
- SMC2 (Structural maintenance of chromosomes 2): involved in, NAS PMID:34669718

Complexes and other annotated entities (2):
- Condensin I complex: involved in, NAS PMID:34669718
- Condensin II complex: involved in, NAS PMID:34669718

Further genes annotated to more specific terms (2):
- CG9135 (uncharacterized protein)
- Moe (Moesin)

Identifier: GO:0051984
Synonyms: up regulation of chromosome segregation; up-regulation of chromosome segregation; upregulation of chromosome segregation
Parent terms: is a regulation of chromosome segregation; is a positive regulation of cell cycle process
Regulates: positively regulates chromosome segregation
Child terms with annotated genes: positive regulation of attachment of spindle microtubules to kinetochore (1); positive regulation of mitotic sister chromatid segregation (1)
